HumanCyc 2016
Organism: Homo sapiens
Source: Enrichr
Each entry lists genes taking part in a curated pathway.

## 4-hydroxy-2-nonenal detoxification Homo sapiens PWY-7112
Genes: GSTA5, GSTA4, GSTA3, GSTP1, GSTA1

## ubiquinol-10 biosynthesis Homo sapiens PWY-5872
Genes: COQ5, COQ3, COQ2, PDSS2, PDSS1, COQ7, COQ6

## superpathway of choline degradation to L-serine Homo sapiens PWY66-414
Genes: ALDH7A1, DMGDH, BHMT, SHMT2, SARDH, SHMT1, CHDH

## serine and glycine biosynthesis Homo sapiens SER-GLYSYN-PWY
Genes: SRR, PSAT1, SHMT2, SHMT1, PHGDH, VPS29, PSPH

## urate biosynthesis/inosine 5'-phosphate degradation Homo sapiens PWY-5695
Genes: PNP, NT5E, IMPDH1, IMPDH2, XDH, NT5C2

## pyridoxal 5'-phosphate salvage Homo sapiens PLPSAL-PWY
Genes: PHOSPHO2, PDXK, PNPO, ALPI, PDXP

## adenosine nucleotides degradation Homo sapiens SALVADEHYPOX-PWY
Genes: PNP, NT5C1A, NT5E, NT5C3A, NT5C1B, XDH, ADA, NT5C2

## tRNA splicing Homo sapiens PWY-6689
Genes: TSEN34, TSEN15, TRPT1, TSEN2, TSEN54

## γ-glutamyl cycle Homo sapiens PWY-4041
Genes: GGCT, GGT5, GCLC, GSS, GCLM, GGT1, CNDP2, OPLAH

## leukotriene biosynthesis Homo sapiens PWY66-375
Genes: GGT5, ALOX5, DPEP2, DPEP1, LTA4H, GGT3P, LTC4S

## retinoate biosynthesis I Homo sapiens PWY-6872
Genes: RBP5, ALDH1A1, RBP4, ALDH1A3, RBP1, ALDH1A2, RDH16, SDR16C5

## dermatan sulfate degradation (metazoa) Homo sapiens PWY-6576
Genes: SPAM1, IDUA, HEXA, HYAL1, IDS, HEXB

## protein citrullination Homo sapiens PWY-4921
Genes: PADI4, PADI3, PADI6, PADI2, PADI1

## selenocysteine biosynthesis Homo sapiens PWY-6281
Genes: SARS2, SEPHS1, SARS1, SEPHS2, PSTK, SEPSECS

## tyrosine degradation Homo sapiens TYRFUMCAT-PWY
Genes: GSTZ1, HGD, TAT, HPD, FAH

## glycoaminoglycan-protein linkage region biosynthesis Homo sapiens PWY-6557
Genes: XYLT1, B3GAT3, B3GAT2, B3GAT1, XYLT2, B3GALT6, B4GALT7

## chondroitin sulfate biosynthesis (late stages) Homo sapiens PWY-6567
Genes: CHST7, CHST12, UST, CHST13, CHST11, CHST2, CHST15, CHST3

## chondroitin sulfate degradation (metazoa) Homo sapiens PWY-6573
Genes: SPAM1, GALNS, ARSB, HEXA, HYAL1, HYAL4, HEXB

## glycerol degradation Homo sapiens PWY-4261
Genes: GK5, GK3, GK, GPD2, GK2

## creatine-phosphate biosynthesis Homo sapiens PWY-6158
Genes: CKMT2, CKM, CKMT1B, CKMT1A, CKB

## pentose phosphate pathway Homo sapiens PENTOSE-P-PWY
Genes: RPIA, G6PD, RPE, PGLS, TALDO1, PGD, TKT

## urea cycle Homo sapiens PWY-4984
Genes: ASS1, ARG1, CPS1, ASL, OTC

## phosphatidylcholine biosynthesis Homo sapiens PWY3O-450
Genes: PCYT1A, PCYT1B, CHKB, CHPT1, CHKA, CEPT1

## phosphatidylethanolamine biosynthesis II Homo sapiens PWY4FS-6
Genes: PCYT2, CHKB, ETNK2, SELENOI, ETNK1, CEPT1

## GABA shunt Homo sapiens GLUDEG-I-PWY
Genes: ALDH5A1, GLUD1, GLUD2, GAD2, GAD1, GLUL, ABAT

## tetrapyrrole biosynthesis Homo sapiens PWY-5189
Genes: ALAD, ALAS2, HMBS, ALAS1, UROS

## pyrimidine ribonucleosides degradation Homo sapiens PWY-7209
Genes: DPYS, DPYD, UPP2, UPP1, CDA, UPB1

## citrulline-nitric oxide cycle Homo sapiens PWY-4983
Genes: ASS1, NOS3, ASL, NOS1, NOS2

## inositol pyrophosphates biosynthesis Homo sapiens PWY-6369
Genes: PPIP5K1, IPPK, PPIP5K2, IPMK, IP6K2, IP6K1, IP6K3

## fructose 2,6-bisphosphate synthesis Homo sapiens PWY66-423
Genes: PFKFB3, PFKFB2, TIGAR, PFKFB4, PFKFB1

## cysteine biosynthesis Homo sapiens PWY-6292
Genes: AHCY, CBS, MAT2B, MAT1A, MAT2A, CTH

